Organism: Mus musculus
Source: miEAA, GO Annotations mature

microRNAs (1):
- mmu-miR-155-5p

microRNA set: negative regulation of leukocyte migration (GO:0002686)
